Gene list: Erythrocyte Heart CL:0000232
Species: Mus musculus
Database: Enrichr library Tabula Muris
Set type: marker genes of a cell type
Resource: https://tabula-muris.ds.czbiohub.org/

Genes (55):
- Aadac (arylacetamide deacetylase)
- Aadat (aminoadipate aminotransferase)
- Acot12 (acyl-CoA thioesterase 12)
- Afm (afamin)
- Agxt2 (alanine-glyoxylate aminotransferase 2)
- Alas2 (aminolevulinic acid synthase 2, erythroid)
- Apcs (amyloid P component, serum)
- Apoa4 (apolipoprotein A-IV)
- Apoa5 (apolipoprotein A-V)
- Apoc4 (apolipoprotein C-IV)
- Apof (apolipoprotein F)
- Apom (apolipoprotein M)
- Aqp5 (aquaporin 5)
- Aqp8 (aquaporin 8)
- Asgr1 (asialoglycoprotein receptor 1)
- Aspdh (aspartate dehydrogenase domain containing)
- Azgp1 (alpha-2-glycoprotein 1, zinc)
- Baat (bile acid-Coenzyme A: amino acid N-acyltransferase)
- Bpgm (2,3-bisphosphoglycerate mutase)
- C8a (complement component 8, alpha polypeptide)
- Cpb2 (carboxypeptidase B2)
- Chrdl2 (chordin-like 2)
- Cps1 (carbamoyl-phosphate synthetase 1)
- Cth (cystathionine gamma lyase)
- Ddn (dendrin)
- Crp (C-reactive protein, pentraxin-related)
- Elovl3 (ELOVL fatty acid elongase 3)
- Gcgr (glucagon receptor)
- Gypa (glycophorin A)
- Hal (histidine ammonia lyase)
- Hao1 (hydroxyacid oxidase 1, liver)
- Hgd (homogentisate 1, 2-dioxygenase)
- Leap2 (liver-expressed antimicrobial peptide 2)
- Oprl1 (opioid receptor-like 1)
- Pipox (pipecolic acid oxidase)
- Pklr (pyruvate kinase liver and red blood cell)
- Pla2g12b (phospholipase A2, group XIIB)
- Plg (plasminogen)
- Pon1 (paraoxonase 1)
- Rell2 (RELT-like 2)
- Saa2 (serum amyloid A 2)
- Saa4 (serum amyloid A 4)
- Serpina12 (serine (or cysteine) peptidase inhibitor, clade A (alpha-1 antiproteinase, antitrypsin), member 12)
- Slc25a37 (solute carrier family 25, member 37)
- Slc4a1 (solute carrier family 4 (anion exchanger), member 1)
- Snca (synuclein, alpha)
- Susd4 (sushi domain containing 4)
- Tm4sf4 (transmembrane 4 superfamily member 4)
- Tnfrsf8 (tumor necrosis factor receptor superfamily, member 8)
- Tnnc2 (troponin C2, fast)
- Trim10 (tripartite motif-containing 10)
- Ttc36 (tetratricopeptide repeat domain 36)
- Ube2c (ubiquitin-conjugating enzyme E2C)
- Ube2l6 (ubiquitin-conjugating enzyme E2L 6)
- Ugt3a2 (UDP glycosyltransferases 3 family, polypeptide A2)
